embryonic head epidermis (part 1 of 2)
Drosophila melanogaster, Alliance of Genome Resources curated wild-type expression

Epidermis of the embryonic head.

Identifier: FBbt:00005741
Parent terms: is a multicellular structure; part of embryonic epidermis
Child terms with annotated genes: embryonic dorsal pouch (98); ventral head epidermis (6)

Genes expressed here (481):
- Obp56a: (embryonic stage 13, RNA in situ); (embryonic stage 16, RNA in situ); 2 more
- GstD7: (embryonic stage 15, RNA in situ); (embryonic stage 13, RNA in situ); 2 more
- LanA: (embryonic stage 16, RNA in situ); (embryonic stage 13, RNA in situ); 2 more
- Cadps: (embryonic stage 14, RNA in situ); (embryonic stage 13, RNA in situ); 2 more
- CG1986: (embryonic stage 16, RNA in situ); (embryonic stage 14, RNA in situ); 2 more
- Tg: (embryonic stage 15, RNA in situ); (embryonic stage 14, RNA in situ); 2 more
- bowl: (embryonic stage 13, RNA in situ); (embryonic stage 15, RNA in situ); 2 more
- Hacd1: (embryonic stage 15, RNA in situ); (embryonic stage 13, RNA in situ); 2 more
- Pdk1: (embryonic stage 15, RNA in situ); (embryonic stage 13, RNA in situ); 2 more
- CG6565: (embryonic stage 13, RNA in situ); (embryonic stage 16, RNA in situ); 2 more
- wkd: (embryonic stage 16, RNA in situ); (embryonic stage 13, RNA in situ); 2 more
- mthl5: (embryonic stage 14, RNA in situ); (embryonic stage 16, RNA in situ); 2 more
- CG2162: (embryonic stage 13, RNA in situ); (embryonic stage 16, RNA in situ); 2 more
- CG3376: (embryonic stage 13, RNA in situ); (embryonic stage 15, RNA in situ); 2 more
- Calr: (embryonic stage 14, RNA in situ); (embryonic stage 15, RNA in situ); 2 more
- ergic53: (embryonic stage 15, RNA in situ); (embryonic stage 13, RNA in situ); 2 more
- CG15005: (embryonic stage 13, RNA in situ); (embryonic stage 16, RNA in situ); 2 more
- frm: (embryonic stage 15, RNA in situ); (embryonic stage 14, RNA in situ); 2 more
- Osi17: (embryonic stage 16, RNA in situ); (embryonic stage 13, RNA in situ); 2 more
- Rab23: (embryonic stage 16, RNA in situ); (embryonic stage 13, RNA in situ); 2 more
- CG14866: (embryonic stage 14, RNA in situ); (embryonic stage 16, RNA in situ); 2 more
- TwdlG: (embryonic stage 16, RNA in situ); (embryonic stage 13, RNA in situ); 2 more
- CG1698 (uncharacterized protein): (embryonic stage 14, RNA in situ); (embryonic stage 16, RNA in situ); 2 more
- Xrp1: (embryonic stage 13, RNA in situ); (embryonic stage 14, RNA in situ); 2 more
- CtsL2: (embryonic stage 14, RNA in situ); (embryonic stage 16, RNA in situ); 2 more
- CG16798: (embryonic stage 15, RNA in situ); (embryonic stage 13, RNA in situ); 2 more
- CG11275: (embryonic stage 16, RNA in situ); (embryonic stage 14, RNA in situ); 2 more
- Cpr67Fa1: (embryonic stage 13, RNA in situ); (embryonic stage 14, RNA in situ); 2 more
- Obp99a (Odorant-binding protein 99a): (embryonic stage 16, RNA in situ); (embryonic stage 13, RNA in situ); 2 more
- GlcAT-P: (embryonic stage 16, RNA in situ); (embryonic stage 14, RNA in situ); 2 more
- CG31559: (embryonic stage 15, RNA in situ); (embryonic stage 13, RNA in situ); 2 more
- CG13606: (embryonic stage 13, RNA in situ); (embryonic stage 15, RNA in situ); 2 more
- CG9743: (embryonic stage 13, RNA in situ); (embryonic stage 16, RNA in situ); 2 more
- Spn100A: (embryonic stage 13, RNA in situ); (embryonic stage 14, RNA in situ); 2 more
- comm2: (embryonic stage 13, RNA in situ); (embryonic stage 15, RNA in situ); 2 more
- PpD3: (embryonic stage 14, RNA in situ); (embryonic stage 16, RNA in situ); 2 more
- CG9083: (embryonic stage 16, RNA in situ); (embryonic stage 14, RNA in situ); 2 more
- Nep2: (embryonic stage 13, RNA in situ); (embryonic stage 16, RNA in situ); 2 more
- Sar1: (embryonic stage 15, RNA in situ); (embryonic stage 14, RNA in situ); 2 more
- CG16786: (embryonic stage 15, RNA in situ); (embryonic stage 16, RNA in situ); 2 more
- TM9SF2: (embryonic stage 16, RNA in situ); (embryonic stage 15, RNA in situ); 2 more
- NT1: (embryonic stage 14, RNA in situ); (embryonic stage 15, RNA in situ); 2 more
- Ets98B: (embryonic stage 13, RNA in situ); (embryonic stage 15, RNA in situ); 2 more
- CG14107: (embryonic stage 15, RNA in situ); (embryonic stage 16, RNA in situ); 2 more
- CG5928: (embryonic stage 14, RNA in situ); (embryonic stage 13, RNA in situ); 2 more
- CG2157: (embryonic stage 16, RNA in situ); (embryonic stage 13, RNA in situ); 2 more
- CG7724 (uncharacterized protein): (embryonic stage 16, RNA in situ); (embryonic stage 13, RNA in situ); 2 more
- CG8483: (embryonic stage 14, RNA in situ); (embryonic stage 15, RNA in situ); 2 more
- DnaJ-1: (embryonic stage 16, RNA in situ); (embryonic stage 14, RNA in situ); 2 more
- Mitf: (embryonic stage 13, RNA in situ); (embryonic stage 15, RNA in situ); 2 more
- GstT4: (embryonic stage 15, RNA in situ); (embryonic stage 13, RNA in situ); 2 more
- TwdlN: (embryonic stage 15, RNA in situ); (embryonic stage 16, RNA in situ); 2 more
- Btk: (embryonic stage 14, RNA in situ); (embryonic stage 15, RNA in situ); 2 more
- CG17032: (embryonic stage 13, RNA in situ); (embryonic stage 15, RNA in situ); 2 more
- CG18507: (embryonic stage 16, RNA in situ); (embryonic stage 13, RNA in situ); 2 more
- Hmgs: (embryonic stage 15, RNA in situ); (embryonic stage 16, RNA in situ); 2 more
- sala: (embryonic stage 14, RNA in situ); (embryonic stage 13, RNA in situ); 2 more
- pyd: (embryonic stage 14, RNA in situ); (embryonic stage 15, RNA in situ); 2 more
- spi: (embryonic stage 14, RNA in situ); (embryonic stage 13, RNA in situ); 2 more
- Papss (PAPS synthetase): (embryonic stage 16, RNA in situ); (embryonic stage 14, RNA in situ); 2 more
- Ack-like: (embryonic stage 13, RNA in situ); (embryonic stage 16, RNA in situ); 2 more
- seq: (embryonic stage 15, RNA in situ); (embryonic stage 13, RNA in situ); 2 more
- Cht10 (Chitinase 10): (embryonic stage 15, RNA in situ); (embryonic stage 13, RNA in situ); 2 more
- sdt: (embryonic stage 15, RNA in situ); (embryonic stage 14, RNA in situ); 2 more
- CG11147: (embryonic stage 14, RNA in situ); (embryonic stage 16, RNA in situ); 2 more
- prc: (embryonic stage 14, RNA in situ); (embryonic stage 15, RNA in situ); 2 more
- scrib: (embryonic stage 15, RNA in situ); (embryonic stage 16, RNA in situ); 2 more
- inv (invected): (embryonic stage 15, RNA in situ); (embryonic stage 14, RNA in situ); 2 more
- Cyt-b5: (embryonic stage 13, RNA in situ); (embryonic stage 15, RNA in situ); 2 more
- Vajk2: (embryonic stage 15, RNA in situ); (embryonic stage 13, RNA in situ); 2 more
- CG9135: (embryonic stage 14, RNA in situ); (embryonic stage 15, RNA in situ); 2 more
- Cda4: (embryonic stage 15, RNA in situ); (embryonic stage 16, RNA in situ); 2 more
- Osi2: (embryonic stage 16, RNA in situ); (embryonic stage 14, RNA in situ); 2 more
- CG5966: (embryonic stage 13, RNA in situ); (embryonic stage 16, RNA in situ); 2 more
- how: (embryonic stage 14, RNA in situ); (embryonic stage 16, RNA in situ); 2 more
- cold: (embryonic stage 16, RNA in situ); (embryonic stage 13, RNA in situ); 2 more
- CG17121: (embryonic stage 14, RNA in situ); (embryonic stage 15, RNA in situ); 2 more
- Fas3: (embryonic stage 14, RNA in situ); (embryonic stage 16, RNA in situ); 2 more
- geko: (embryonic stage 13, RNA in situ); (embryonic stage 16, RNA in situ); 2 more
- Tsp: (embryonic stage 16, RNA in situ); (embryonic stage 15, RNA in situ); 2 more
- CG3184: (embryonic stage 16, RNA in situ); (embryonic stage 15, RNA in situ); 2 more
- CG9485: (embryonic stage 16, RNA in situ); (embryonic stage 13, RNA in situ); 2 more
- B-H1: (embryonic stage 16, RNA in situ); (embryonic stage 14, RNA in situ); 2 more
- MFS3: (embryonic stage 15, RNA in situ); (embryonic stage 13, RNA in situ); 2 more
- vri (vrille): (embryonic stage 14, RNA in situ); (embryonic stage 16, RNA in situ); 2 more
- CG2818: (embryonic stage 13, RNA in situ); (embryonic stage 14, RNA in situ); 2 more
- chas: (embryonic stage 14, RNA in situ); (embryonic stage 13, RNA in situ); 2 more
- Slh: (embryonic stage 13, RNA in situ); (embryonic stage 15, RNA in situ); 2 more
- Cyp301a1: (embryonic stage 13, RNA in situ); (embryonic stage 16, RNA in situ); 2 more
- wnd: (embryonic stage 16, RNA in situ); (embryonic stage 14, RNA in situ); 2 more
- eya: (embryonic stage 14, RNA in situ); (embryonic stage 15, RNA in situ); 2 more
- nmo: (embryonic stage 14, RNA in situ); (embryonic stage 16, RNA in situ); 2 more
- TwdlW: (embryonic stage 14, RNA in situ); (embryonic stage 15, RNA in situ); 2 more
- cpo: (embryonic stage 13, RNA in situ); (embryonic stage 14, RNA in situ); 2 more
- CG14883 (uncharacterized protein): (embryonic stage 15, RNA in situ); (embryonic stage 16, RNA in situ); 2 more
- CG1368: (embryonic stage 14, RNA in situ); (embryonic stage 15, RNA in situ); 2 more
- betaCOP: (embryonic stage 14, RNA in situ); (embryonic stage 16, RNA in situ); 2 more
- zip: (embryonic stage 15, RNA in situ); (embryonic stage 13, RNA in situ); 2 more
- CG31523: (embryonic stage 16, RNA in situ); (embryonic stage 14, RNA in situ); 2 more
- CG4115: (embryonic stage 16, RNA in situ); (embryonic stage 13, RNA in situ); 2 more
- CG9008: (embryonic stage 14, RNA in situ); (embryonic stage 13, RNA in situ); 2 more
- Cpr49Ae: (embryonic stage 16, RNA in situ); (embryonic stage 13, RNA in situ); 2 more
- Blimp-1: (embryonic stage 13, RNA in situ); (embryonic stage 14, RNA in situ); 2 more
- CG31676: (embryonic stage 13, RNA in situ); (embryonic stage 14, RNA in situ); 2 more
- Tsp42Ea: (embryonic stage 14, RNA in situ); (embryonic stage 16, RNA in situ); 2 more
- kune: (embryonic stage 15, RNA in situ); (embryonic stage 14, RNA in situ); 2 more
- Gbs-70E: (embryonic stage 15, RNA in situ); (embryonic stage 14, RNA in situ); 2 more
- CG13698: (embryonic stage 14, RNA in situ); (embryonic stage 16, RNA in situ); 2 more
- CG11836: (embryonic stage 16, RNA in situ); (embryonic stage 14, RNA in situ); 2 more
- Ance: (embryonic stage 14, RNA in situ); (embryonic stage 16, RNA in situ); 2 more
- Elovl7: (embryonic stage 14, RNA in situ); (embryonic stage 16, RNA in situ); 2 more
- CG2150: (embryonic stage 14, RNA in situ); (embryonic stage 13, RNA in situ); 2 more
- dbo: (embryonic stage 16, RNA in situ); (embryonic stage 15, RNA in situ); 2 more
- slbo: (embryonic stage 14, RNA in situ); (embryonic stage 15, RNA in situ); 2 more
- roq: (embryonic stage 13, RNA in situ); (embryonic stage 14, RNA in situ); 2 more
- slow: (embryonic stage 13, RNA in situ); (embryonic stage 16, RNA in situ); 2 more
- CG15212: (embryonic stage 13, RNA in situ); (embryonic stage 15, RNA in situ); 2 more
- Cyp18a1: (embryonic stage 15, RNA in situ); (embryonic stage 13, RNA in situ); 2 more
- cora: (embryonic stage 13, RNA in situ); (embryonic stage 15, RNA in situ); 2 more
- tgo: (embryonic stage 14, RNA in situ); (embryonic stage 16, RNA in situ); 2 more
- betaTub56D: (embryonic stage 16, RNA in situ); (embryonic stage 13, RNA in situ); 2 more
- scaf: (embryonic stage 16, RNA in situ); (embryonic stage 14, RNA in situ); 2 more
- shg: (embryonic stage 15, RNA in situ); (embryonic stage 14, RNA in situ); 2 more
- jing: (embryonic stage 13, RNA in situ); (embryonic stage 16, RNA in situ); 2 more
- knrl: (embryonic stage 16, RNA in situ); (embryonic stage 15, RNA in situ); 2 more
- CG2961: (embryonic stage 14, RNA in situ); (embryonic stage 13, RNA in situ); 2 more
- Aplip1: (embryonic stage 14, RNA in situ); (embryonic stage 15, RNA in situ); 2 more
- CG5885: (embryonic stage 14, RNA in situ); (embryonic stage 15, RNA in situ); 2 more
- tmod: (embryonic stage 15, RNA in situ); (embryonic stage 13, RNA in situ); 2 more
- l(1)G0320: (embryonic stage 13, RNA in situ); (embryonic stage 16, RNA in situ); 2 more
- ci: (embryonic stage 13, RNA in situ); (embryonic stage 14, RNA in situ); 2 more
- BicD: (embryonic stage 16, RNA in situ); (embryonic stage 13, RNA in situ); 2 more
- CG7778: (embryonic stage 16, RNA in situ); (embryonic stage 13, RNA in situ); 2 more
- sau: (embryonic stage 14, RNA in situ); (embryonic stage 15, RNA in situ); 2 more
- Pgant7: (embryonic stage 13, RNA in situ); (embryonic stage 16, RNA in situ); 2 more
- mtg: (embryonic stage 16, RNA in situ); (embryonic stage 14, RNA in situ); 2 more
- Gp150: (embryonic stage 13, RNA in situ); (embryonic stage 15, RNA in situ); 2 more
- CG11438: (embryonic stage 14, RNA in situ); (embryonic stage 15, RNA in situ); 2 more
- Inx2: (embryonic stage 13, RNA in situ); (embryonic stage 15, RNA in situ); 2 more
- wbl: (embryonic stage 13, RNA in situ); (embryonic stage 16, RNA in situ); 2 more
- ect: (embryonic stage 16, RNA in situ); (embryonic stage 14, RNA in situ); 2 more
- nkd: (embryonic stage 15, RNA in situ); (embryonic stage 13, RNA in situ); 2 more
- lncRNA:CR42862: (embryonic stage 14, RNA in situ); (embryonic stage 13, RNA in situ); 2 more
- nemy: (embryonic stage 16, RNA in situ); (embryonic stage 15, RNA in situ); 2 more
- CG9331: (embryonic stage 16, RNA in situ); (embryonic stage 15, RNA in situ); 2 more
- CG4666: (embryonic stage 13, RNA in situ); (embryonic stage 16, RNA in situ); 2 more
- Cont: (embryonic stage 16, RNA in situ); (embryonic stage 15, RNA in situ); 2 more
- daw: (embryonic stage 14, RNA in situ); (embryonic stage 13, RNA in situ); 2 more
- chrb: (embryonic stage 13, RNA in situ); (embryonic stage 15, RNA in situ); 2 more
- CG32276: (embryonic stage 16, RNA in situ); (embryonic stage 13, RNA in situ); 2 more
- Inx3: (embryonic stage 15, RNA in situ); (embryonic stage 13, RNA in situ); 2 more
- GstE6: (embryonic stage 16, RNA in situ); (embryonic stage 15, RNA in situ); 2 more
- BaraA1: (embryonic stage 14, RNA in situ); (embryonic stage 15, RNA in situ); 2 more
- CG12911: (embryonic stage 14, RNA in situ); (embryonic stage 13, RNA in situ); 2 more
- ken: (embryonic stage 16, RNA in situ); (embryonic stage 15, RNA in situ); 2 more
- Srp68: (embryonic stage 15, RNA in situ); (embryonic stage 14, RNA in situ); 2 more
- Tsp42El: (embryonic stage 15, RNA in situ); (embryonic stage 16, RNA in situ); 2 more
- Ocho: (embryonic stage 16, RNA in situ); (embryonic stage 14, RNA in situ); 2 more
- Idh: (embryonic stage 13, RNA in situ); (embryonic stage 14, RNA in situ); 2 more
- CG13362: (embryonic stage 14, RNA in situ); (embryonic stage 15, RNA in situ); 2 more
- Gli: (embryonic stage 13, RNA in situ); (embryonic stage 16, RNA in situ); 2 more
- CG1648: (embryonic stage 14, RNA in situ); (embryonic stage 13, RNA in situ); 2 more
- CG9717: (embryonic stage 13, RNA in situ); (embryonic stage 14, RNA in situ); 2 more
- Fkbp14: (embryonic stage 16, RNA in situ); (embryonic stage 13, RNA in situ); 2 more
- Tsp42Ee: (embryonic stage 16, RNA in situ); (embryonic stage 15, RNA in situ); 2 more
- dnd: (embryonic stage 14, RNA in situ); (embryonic stage 16, RNA in situ); 2 more
- Acat2: (embryonic stage 15, RNA in situ); (embryonic stage 14, RNA in situ); 2 more
- nolo: (embryonic stage 13, RNA in situ); (embryonic stage 15, RNA in situ); 2 more
- CG9514: (embryonic stage 14, RNA in situ); (embryonic stage 13, RNA in situ); 2 more
- CG9628 (uncharacterized protein): (embryonic stage 15, RNA in situ); (embryonic stage 16, RNA in situ); 2 more
- CG32694 (uncharacterized protein): (embryonic stage 16, RNA in situ); (embryonic stage 14, RNA in situ); 2 more
- egr: (embryonic stage 13, RNA in situ); (embryonic stage 14, RNA in situ); 2 more
- drl: (embryonic stage 15, RNA in situ); (embryonic stage 13, RNA in situ); 2 more
- Prip: (embryonic stage 16, RNA in situ); (embryonic stage 14, RNA in situ); 2 more
- TwdlF: (embryonic stage 15, RNA in situ); (embryonic stage 16, RNA in situ); 2 more
- CG43333: (embryonic stage 15, RNA in situ); (embryonic stage 16, RNA in situ); 2 more
- ktub: (embryonic stage 15, RNA in situ); (embryonic stage 16, RNA in situ); 2 more
- Dp1: (embryonic stage 16, RNA in situ); (embryonic stage 14, RNA in situ); 2 more
- Esp: (embryonic stage 14, RNA in situ); (embryonic stage 15, RNA in situ); 2 more
- CG3065: (embryonic stage 13, RNA in situ); (embryonic stage 16, RNA in situ); 2 more
- Sarm: (embryonic stage 16, RNA in situ); (embryonic stage 15, RNA in situ); 2 more
- Piezo: (embryonic stage 13, RNA in situ); (embryonic stage 14, RNA in situ); 2 more
- CG14110: (embryonic stage 16, RNA in situ); (embryonic stage 15, RNA in situ); 2 more
- CG8303: (embryonic stage 14, RNA in situ); (embryonic stage 16, RNA in situ); 2 more
- Osi12: (embryonic stage 15, RNA in situ); (embryonic stage 14, RNA in situ); 2 more
- Reg-5: (embryonic stage 16, RNA in situ); (embryonic stage 14, RNA in situ); 2 more
- wrm2: (embryonic stage 13, RNA in situ); (embryonic stage 14, RNA in situ); 2 more
- noc: (embryonic stage 15, RNA in situ); (embryonic stage 13, RNA in situ); 2 more
- CG31088: (embryonic stage 16, RNA in situ); (embryonic stage 15, RNA in situ); 2 more
- CG17724: (embryonic stage 15, RNA in situ); (embryonic stage 16, RNA in situ); 2 more
- Cpr51A: (embryonic stage 15, RNA in situ); (embryonic stage 16, RNA in situ); 2 more
- Cad74A: (embryonic stage 13, RNA in situ); (embryonic stage 14, RNA in situ); 2 more
- Zn72D: (embryonic stage 15, RNA in situ); (embryonic stage 16, RNA in situ); 2 more
- Tmem214: (embryonic stage 15, RNA in situ); (embryonic stage 13, RNA in situ); 2 more
- Hpf1: (embryonic stage 14, RNA in situ); (embryonic stage 13, RNA in situ); 2 more
- Uba5: (embryonic stage 16, RNA in situ); (embryonic stage 13, RNA in situ); 2 more
- vari: (embryonic stage 15, RNA in situ); (embryonic stage 16, RNA in situ); 2 more
- CG42342: (embryonic stage 13, RNA in situ); (embryonic stage 14, RNA in situ); 2 more
- CG11905: (embryonic stage 14, RNA in situ); (embryonic stage 16, RNA in situ); 2 more
- nyo: (embryonic stage 16, RNA in situ); (embryonic stage 13, RNA in situ); 2 more
- Spn42Da (Serpin 42Da): (embryonic stage 16, RNA in situ); (embryonic stage 14, RNA in situ); 2 more
- ogre: (embryonic stage 16, RNA in situ); (embryonic stage 14, RNA in situ); 2 more
- CG15080: (embryonic stage 16, RNA in situ); (embryonic stage 15, RNA in situ); 2 more
- ImpE1: (embryonic stage 16, RNA in situ); (embryonic stage 15, RNA in situ); 2 more
- CG33253: (embryonic stage 16, RNA in situ); (embryonic stage 14, RNA in situ); 2 more
- Dr: (embryonic stage 14, RNA in situ); (embryonic stage 15, RNA in situ); 2 more
- Mvd: (embryonic stage 16, RNA in situ); (embryonic stage 15, RNA in situ); 2 more
- bero: (embryonic stage 13, RNA in situ); (embryonic stage 14, RNA in situ); 2 more
- CG15731: (embryonic stage 16, RNA in situ); (embryonic stage 14, RNA in situ); 2 more
- yellow-b: (embryonic stage 14, RNA in situ); (embryonic stage 15, RNA in situ); 2 more
- Su(H): (embryonic stage 15, RNA in situ); (embryonic stage 14, RNA in situ); 2 more
- trn: (embryonic stage 15, RNA in situ); (embryonic stage 13, RNA in situ); 2 more
- serp: (embryonic stage 14, RNA in situ); (embryonic stage 16, RNA in situ); 2 more
- wrm1: (embryonic stage 16, RNA in situ); (embryonic stage 15, RNA in situ); 2 more
- Cpr66D: (embryonic stage 16, RNA in situ); (embryonic stage 14, RNA in situ); 2 more
- CG30440 (uncharacterized protein): (embryonic stage 15, RNA in situ); (embryonic stage 16, RNA in situ); 2 more
- GILT1 (Gamma-interferon-inducible lysosomal thiol reductase 1): (embryonic stage 15, RNA in situ); (embryonic stage 14, RNA in situ); 2 more
- CG3777 (uncharacterized protein): (embryonic stage 14, RNA in situ); (embryonic stage 16, RNA in situ); 2 more
- fra: (embryonic stage 16, RNA in situ); (embryonic stage 15, RNA in situ); 2 more
- exp: (embryonic stage 15, RNA in situ); (embryonic stage 13, RNA in situ); 2 more
- grh: (embryonic stage 16, RNA in situ); (embryonic stage 14, RNA in situ); 2 more
- sano: (embryonic stage 14, RNA in situ); (embryonic stage 16, RNA in situ); 2 more
- Jupiter: (embryonic stage 16, RNA in situ); (embryonic stage 13, RNA in situ); 2 more
- CG9747: (embryonic stage 16, RNA in situ); (embryonic stage 13, RNA in situ); 2 more
- bru3: (embryonic stage 14, RNA in situ); (embryonic stage 15, RNA in situ); 2 more
- Ugt36D1: (embryonic stage 13, RNA in situ); (embryonic stage 16, RNA in situ); 2 more
- Jhbp2: (embryonic stage 13, RNA in situ); (embryonic stage 15, RNA in situ); 2 more
- for: (embryonic stage 13, RNA in situ); (embryonic stage 14, RNA in situ); 2 more
- CG8568: (embryonic stage 16, RNA in situ); (embryonic stage 14, RNA in situ); 2 more
- CG12581: (embryonic stage 14, RNA in situ); (embryonic stage 15, RNA in situ); 2 more
- CG5446: (embryonic stage 13, RNA in situ); (embryonic stage 16, RNA in situ); 2 more
- CG15544: (embryonic stage 14, RNA in situ); (embryonic stage 16, RNA in situ); 2 more
- EbpIII: (embryonic stage 15, RNA in situ); (embryonic stage 14, RNA in situ); 2 more
- Phk-3: (embryonic stage 14, RNA in situ); (embryonic stage 15, RNA in situ); 2 more
- DCX-EMAP: (embryonic stage 15, RNA in situ); (embryonic stage 14, RNA in situ); 2 more
- sinu: (embryonic stage 16, RNA in situ); (embryonic stage 14, RNA in situ); 2 more
- wus: (embryonic stage 14, RNA in situ); (embryonic stage 16, RNA in situ); 2 more
- pasi1: (embryonic stage 16, RNA in situ); (embryonic stage 13, RNA in situ); 2 more
- CG6055: (embryonic stage 14, RNA in situ); (embryonic stage 16, RNA in situ); 2 more
- CG12206: (embryonic stage 14, RNA in situ); (embryonic stage 13, RNA in situ); 2 more
- rols: (embryonic stage 13, RNA in situ); (embryonic stage 16, RNA in situ); 2 more
- santa-maria: (embryonic stage 15, RNA in situ); (embryonic stage 14, RNA in situ); 2 more
- slf: (embryonic stage 14, RNA in situ); (embryonic stage 15, RNA in situ); 2 more
- D: (embryonic stage 16, RNA in situ); (embryonic stage 15, RNA in situ); 2 more
- NC2beta: (embryonic stage 14, RNA in situ); (embryonic stage 13, RNA in situ); 2 more
- CG3097: (embryonic stage 16, RNA in situ); (embryonic stage 14, RNA in situ); 2 more
- CG13043: (embryonic stage 13, RNA in situ); (embryonic stage 15, RNA in situ); 2 more
- Cpr65Av: (embryonic stage 13, RNA in situ); (embryonic stage 14, RNA in situ); 2 more
- Act5C: (embryonic stage 13, RNA in situ); (embryonic stage 16, RNA in situ); 2 more
- Dyrk2: (embryonic stage 15, RNA in situ); (embryonic stage 14, RNA in situ); 2 more
